Organism: Homo sapiens
Source: Harmonizome dataset GO Molecular Function Annotations 2023
Set type: molecular function
Association: gene-molecular function associations from curated gene annotations
Measurement: association by literature curation

Genes (32):
ABHD3, OC90, PLA2G10, PLA2G12A, PLA2G15, PLA2G1B, PLA2G2A, PLA2G2C, PLA2G2D, PLA2G2E, PLA2G2F, PLA2G3, PLA2G4A, PLA2G4B, PLA2G4C, PLA2G4D, PLA2G4E, PLA2G4F, PLA2G5, PLA2G6, PLA2G7, PLAAT1, PLAAT2, PLAAT3, PLAAT4,
PLAAT5, PLB1, PNPLA2, PNPLA3, PNPLA4, PNPLA8, PRDX6

Gene list: phospholipase A2 activity
Catalysis of the reaction: phosphatidylcholine + H2O = 1-acylglycerophosphocholine + a carboxylate. (Gene Ontology, GO_0004623)
Link: http://amigo.geneontology.org/amigo/term/GO:0004623
